# protein localization to kinetochore

Organism: Candida parapsilosis CDC317
Source: Gene Ontology annotations
Aspect: biological process
Evidence codes: IEA electronic annotation

Any process in which a protein is transported to, or maintained at, the kinetochore.

Genes annotated directly (2):
- IPL1 (aurora kinase): acts upstream of or within, IEA
- CDC14 (phosphoprotein phosphatase): acts upstream of or within, IEA

Further genes annotated to more specific terms (1):
CPAR2_201100

Identifier: GO:0034501
Synonyms: protein localisation to kinetochore
Parent terms: is a protein localization to chromosome, centromeric region; is a protein localization to condensed chromosome
Child terms with annotated genes: protein transport along microtubule to kinetochore (1)
